Organism: Arabidopsis thaliana
Source: miEAA, miRBase Family precursor

microRNAs (2):
ath-MIR5643b ath-MIR5643a

microRNA set: MIR5643
